negative regulation of mammary gland epithelial cell proliferation
Macaca mulatta, Gene Ontology annotations

Any process that stops, prevents or reduces the rate or extent of mammary gland epithelial cell proliferation.

Identifier: GO:0033600
Synonyms: down regulation of mammary gland epithelial cell proliferation; down-regulation of mammary gland epithelial cell proliferation; downregulation of mammary gland epithelial cell proliferation
Parent terms: is a regulation of mammary gland epithelial cell proliferation; is a negative regulation of epithelial cell proliferation; is a negative regulation of multicellular organismal process
Regulates: negatively regulates mammary gland epithelial cell proliferation
Aspect: biological process
Evidence codes: IEA electronic annotation; ISS sequence or structural similarity

Genes annotated directly (4):
- KIR2DS4 (killer cell immunoglobulin like receptor, two Ig domains and short cytoplasmic tail 4): involved in, ISS
- ROBO1 (roundabout guidance receptor 1): involved in, IEA
- GATA3 (GATA binding protein 3): involved in, IEA
- BRCA2 (BRCA2 DNA repair associated): involved in, IEA
